interleukin-20 binding
Sus scrofa, Gene Ontology annotations

Binding to interleukin-20.

Identifier: GO:0042015
Synonyms: IL-20 binding
Parent terms: is a cytokine binding
Aspect: molecular function
Evidence codes: IBA biological aspect of ancestor; IEA electronic annotation

Genes annotated directly (3):
- IL20RA (interleukin 20 receptor subunit alpha): enables, IBA; IEA
- IL22RA1 (interleukin 22 receptor subunit alpha 1): enables, IEA
- NCK1 (NCK adaptor protein 1): enables, IBA; IEA
